Set: CUX1
Species: Homo sapiens
Database: Enrichr library Transcription Factor PPIs
Set type: proteins that physically interact with the named protein or belong to its complex

Genes (33):
- ARHGEF1 (Rho guanine nucleotide exchange factor 1)
- ATR (ATR checkpoint kinase)
- BIN1 (bridging integrator 1)
- CA12 (carbonic anhydrase 12)
- CCNA1 (cyclin A1)
- CDC25A (cell division cycle 25A)
- CDK1 (cyclin dependent kinase 1)
- CDK7 (cyclin dependent kinase 7)
- CNBP (CCHC-type zinc finger nucleic acid binding protein)
- CREBBP (CREB binding lysine acetyltransferase)
- CSNK2A1 (casein kinase 2 alpha 1)
- CYTH2 (cytohesin 2)
- ECT2 (epithelial cell transforming 2)
- EHMT2 (euchromatic histone lysine methyltransferase 2)
- ELAC2 (elaC ribonuclease Z 2)
- GOLGA5 (golgin A5)
- GSK3B (glycogen synthase kinase 3 beta)
- HMGB1 (high mobility group box 1)
- KAT2B (lysine acetyltransferase 2B)
- KCND3 (potassium voltage-gated channel subfamily D member 3)
- MAPK14 (mitogen-activated protein kinase 14)
- MAX (MYC associated transcriptional regulator X)
- PRKACA (protein kinase cAMP-activated catalytic subunit alpha)
- RB1 (RB transcriptional corepressor 1)
- RECQL5 (RecQ like helicase 5)
- SATB1 (SATB homeobox 1)
- SDC3 (syndecan 3)
- SHARPIN (SHANK associated RH domain interactor)
- SOX2 (SRY-box transcription factor 2)
- SUMO2 (small ubiquitin like modifier 2)
- TLE4 (TLE family member 4, transcriptional corepressor)
- TP53BP1 (tumor protein p53 binding protein 1)
- UBC (ubiquitin C)
